transmembrane receptor protein tyrosine phosphatase activity
Homo sapiens, Gene Ontology annotations

Combining with a signal and transmitting the signal from one side of the membrane to the other to initiate a change in cell activity by catalysis of the reaction: protein tyrosine phosphate + H2O = protein tyrosine + phosphate.

Identifier: GO:0005001
Parent terms: is a protein tyrosine phosphatase activity; is a transmembrane receptor protein phosphatase activity
Aspect: molecular function
Evidence codes: IDA direct assay; IEA electronic annotation; IGI genetic interaction; NAS non-traceable author statement; TAS traceable author statement

Genes annotated directly (17):
- PTPRN2 (protein tyrosine phosphatase receptor type N2): enables, TAS PMID:8798755
- PTPRG (protein tyrosine phosphatase receptor type G): enables, TAS PMID:8382771; IEA
- PTPRT (protein tyrosine phosphatase receptor type T): enables, IDA PMID:24846175; IEA
- PTPRD (protein tyrosine phosphatase receptor type D): enables, TAS PMID:7896816; IEA
- PTPRA (protein tyrosine phosphatase receptor type A): enables, TAS PMID:2169617; IEA
- PTPRR (protein tyrosine phosphatase receptor type R): enables, TAS PMID:7836467
- PTPRF (protein tyrosine phosphatase receptor type F): enables, TAS PMID:8995282; IEA
- PTPRU (protein tyrosine phosphatase receptor type U): enables, NAS PMID:8700514
- PTPRH (protein tyrosine phosphatase receptor type H): enables, TAS PMID:8294459
- PTPRO (protein tyrosine phosphatase receptor type O): enables, NAS PMID:7665166
- PTPRM (protein tyrosine phosphatase receptor type M): enables, IDA PMID:10809770; IEA
- PTPRZ1 (protein tyrosine phosphatase receptor type Z1): enables, TAS PMID:1323835; IEA
- PTPRK (protein tyrosine phosphatase receptor type K): enables, NAS PMID:9047348
- PTPN6 (protein tyrosine phosphatase non-receptor type 6): enables, IDA PMID:11266449
- PTPRE (protein tyrosine phosphatase receptor type E): enables, TAS PMID:2170109; IEA
- PTPRC (protein tyrosine phosphatase receptor type C): enables, IGI with IL4 (has input JAK1; occurs in B cell; part of negative regulation of receptor signaling pathway via JAK-STAT; has input JAK3; occurs in B cell) PMID:12574355; TAS (occurs in hematopoietic cell) PMID:15557316; TAS PMID:2845400
- PTPRB (protein tyrosine phosphatase receptor type B): enables, TAS PMID:2170109
